Organism: Drosophila melanogaster
Source: FlyBase gene groups

Members (6):
- Dhc16F (Dynein heavy chain at 16F)
- Dhc36C (Dynein heavy chain at 36C)
- Dhc62B (Dynein heavy chain at 62B)
- Dhc98D (Dynein heavy chain at 89D)
- Dnah3
- kl-2 (male fertility factor kl2)

Gene group: Axonemal inner arm dynein heavy chains (DYN-IAD)
Identifier: FBgg0000381
Parent terms: subgroup of Axonemal dynein heavy chains (DYNA)
